NCAPG
Homo sapiens, Harmonizome dataset Pathway Commons Protein-Protein Interactions

non-SMC condensin I complex, subunit G. This gene encodes a subunit of the condensin complex, which is responsible for the condensation and stabilization of chromosomes during mitosis and meiosis. Phosphorylation of the encoded protein activates the condensin complex. There are pseudogenes for this gene on chromosomes 8 and 15. Alternative splicing results in multiple transcript variants. [provided by RefSeq, Aug 2012] (NCBI Entrez Gene Database, 64151)

Link: http://www.ncbi.nlm.nih.gov/gene/64151
Set type: interacting protein
Association: protein-protein associations from low-throughput or high-throughput protein-protein interaction data
Measurement: association by data aggregation

Genes (1505):
ANKFY1, ATP6V1B2, RARS1, AKAP8, KIF20B, IARS1, SNX6, RPS14, DDX42, ATAD3C, ARL2, NUF2, ARFRP1, GTF3C3, TUBB4B, RNPEP, CHD7, EIF2S1, GNAI3, RMND1, SP1, COLGALT1, REPS1, TLN1, SERPINH1,
MYO1C, YBX3, ACAP2, BLOC1S4, ETV6, WASHC4, BNIP1, HNRNPA2B1, ABI1, OSBPL10, CHD4, PTK2, TRIP12, WDR18, SHROOM3, RALB, STXBP2, PPT1, SNX17, FEN1, ATAD3A, STAT1, DHX9, SLC1A5, RBSN,
LDLRAP1, SPECC1L, NUMA1, BLOC1S2, STX16, VAMP7, LRBA, RASL11A, AHCY, BCL7C, TBC1D17, PDS5B, EXPH5, RAB9A, TTK, EXOC7, HNRNPD, TAOK3, SYMPK, LUC7L2, PCF11, HSPA1B, KARS1, TUBGCP3, CDC16,
CHMP1A, EXOC3, AURKB, UBE3C, PPP2CA, DNM1, BIN1, CTSA, USP15, COG3, ATP1A4, RPLP0, U2AF1, GCN1, CLTC, RPS6KA1, SNX2, PIK3R4, CLASP2, KLC1, FCSK, TSC1, SART3, DCTN2, IPO7,
YY1, EPS8L2, SRP54, RACK1, SMC1A, BAIAP2, EXOC5, DPYSL2, THOC2, PARVA, DYNLL1, NR2C2, SMPD4, ZFYVE1, EIF4G3, LRCH4, VRK1, AIMP1, CNOT11, NBN, RAB1A, API5, UHRF1, FLNB, NACC1,
MED4, RIF1, DNAJA1, ACTG1, VAPA, MTA2, TAF1, VAMP3, HNRNPK, CDC42BPG, ATRX, MAPKAPK2, PUF60, CNOT10, PLIN3, GPA33, CHERP, WDR33, AFG2A, SFXN3, LRRC8C, ATP5F1B, RUVBL2, BCAS2, MAP2K4,
CPNE1, NSF, DDX41, TRAPPC5, BZW1, LMO7, HNF1A, KIF5B, GSDME, NOC2L, TNPO2, IPCEF1, STAMBPL1, EXOC4, GAPVD1, HNRNPM, NUDC, ARHGEF10L, RIOK1, USP8, TAOK1, MON2, PGAP1, NEDD1, EPS8,
STX17, SEPTIN2, RANGAP1, TXLNG, CLTA, GSPT1, CDC42, TUBG1, SFT2D3, SEPTIN9, OSBP, ASPSCR1, RPS6KA2, CIB1, FAR1, EHD1, SNAPIN, HSP90AA1, LBR, DYNC1LI2, ADAM10, CUL3, RHOA, NR2F2, MORF4L1,
RAB2A, ATP1A1, PGAM5, GPAM, CCT4, TWF1, CORO7, SF3B2, COPS6, SCFD2, RPL12, BCAP31, PAK1, LDHA, KIF27, STX5, CDC14B, SLC25A3, MAX, WASL, LGALS4, CPSF4, RAB15, IDH2, STX18,
STEAP3, RAC2, XRCC5, CSE1L, MAD2L1, DHCR24, GTF3C1, DDX46, KAT2A, U2SURP, SLC25A13, CALM1, BLOC1S5, SWAP70, PLOD1, NDC80, SLC25A24, MYOF, HDAC1, GART, DNAJC13, ZNF326, IQGAP2, TUBB, PLCB3,
BAG6, HOOK2, MATR3, CYFIP1, NUP50, VTA1, SRSF11, ABR, SCARB2, NAT10, GM2A, IMPA1, CDC42BPB, INTS5, EIF3H, STAT3, CTPS1, ATP6V1E1, RFC1, CDIPT, CCDC9, ANXA7, PLEKHA5, PAK4, OGDH,
FNTA, MAPK1, CKAP4, SIGMAR1, VAC14, SNX5, RPS18, EPB41L2, TPX2, RNF2, ERGIC2, RAN, WRN, LANCL1, STX4, RANBP2, LRP10, AGPAT5, PLK1, USH1C, CLN5, UBE2Q1, THOC1, PTPN6, PLEC,
AHNAK, AHCTF1, POLE, EPS8L3, ITPK1, RTN3, CTNNB1, BRIX1, PIN1, KNTC1, DNM3, SCAMP2, KRT9, HADHA, CTNNA1, OSBPL8, DOCK6, SCD, PSMD11, DST, ARL8A, ARF4, RAB11B, MAP2K2, CISD2,
DDX19B, CLPB, ACTN2, CHD8, HSP90B1, SMAD4, SYNJ2BP, SRRM2, GNAT3, TCP1, COPE, RHOF, RRAS2, RPL36, STAG1, GNA11, USE1, GOLGA7, CCT3, EBNA1BP2, G3BP2, INTS13, CDK11A, CSNK1D, M6PR,
CTTN, GTPBP2, NEK6, SNPH, CANX, SLC3A2, RANBP17, SHD, DNM2, CCNB1, TARS1, RPL23A, PCBP2, PLEKHA2, RAD50, KIF21A, TPP1, SMC4, XPOT, PSMD6, RHOT1, ARF6, SMCHD1, HEATR3, RIGI,
HNRNPAB, HGS, MYL6B, SEC31A, XPO4, HNRNPF, RAB5A, KPNA1, WASF2, STIP1, DIAPH3, RAB17, SLC25A33, SF3A3, SRSF7, BRD8, GRIPAP1, AKT1S1, GFPT2, COG4, E2F3, CHD1L, EIF2B3, GBF1, LAMP2,
GTF2I, AP3S1, PICALM, ERBB3, PDCD4, SNX14, KCTD12, YIF1A, SND1, RBM4, SRP68, SMC2, ARCN1, SEC61A1, HAUS3, GNAI1, POLD1, MLKL, TRAPPC4, SCAMP3, GOLPH3, PHLDA3, PPP1CA, TRIP13, RABL2A,
HSPA5, LDHB, MX1, CUX1, UBQLN1, PAXIP1, AP1B1, EPS15L1, ILKAP, ADNP, EIF3L, PPP2CB, GRB7, PSMC6, ACTN1, TEC, RPL19, ATG3, ALDH1L2, MAPK8IP3, NUP153, HSP90AA2P, PKM, SMARCA5, LIMS1,
LYN, CAPG, ARL6IP1, ENOX2, CDC27, CUL4A, RCOR1, SEL1L, ATP2A3, PSAP, SMN2, WAPL, RBBP7, GNA13, SMARCA1, PLS1, E2F1, ALPI, LRPPRC, LAMP1, GOSR2, LIG3, ARL15, DCTN3, ARL5A,
PABPN1, RBM15, MSH6, TUBB8, CTNND1, ZC3H11A, SLC7A5, PPA2, TRIM24, PARP4, RTCB, GULP1, ATP2B2, ARHGAP8, NRAS, VPS45, MVP, IPO9, TUBGCP2, SEPTIN7, SCAMP1, DLST, NOTCH3, DHX8, ARL1,
RUVBL1, ANKRD11, PSEN1, SMARCC2, ARHGAP1, AP2B1, VCP, SRSF2, RBX1, GOLIM4, VPS33B, ATR, TMED1, UQCRC2, PLEKHH1, ATL3, ANXA4, HSP90AB1, BCLAF1, NUP98, TRIM28, MCM4, MAD1L1, PRKACA, SPTBN1,
ACTR1A, RFC2, STK38, EPHA2, RNH1, FGD4, GNA14, SH3GL2, GEMIN4, KPNA2, CDC37, SMARCA4, PWP1, RPS19, SRSF3, SRSF1, LRWD1, VARS1, GOSR1, PLS3, IQGAP3, NRBP1, SGK3, IKBKB, NCSTN,
POLR2E, SDHA, ANXA5, IQGAP1, UPF1, HLA-B, EIF3D, TMEM33, ARFGEF1, SELENBP1, DOCK2, ILF3, CHI3L1, HSPA9, ACTL6A, SEC23B, RANBP1, ATP2A1, PCBP1, XPO1, SMAD2, TFRC, CASP10, DNAJC9, TIAL1,
TSG101, ATP6V1G1, FIG4, USO1, SH3BP1, LRRC47, OLA1, CUL1, ACTN4, KIFC1, RAC1, SRP14, WDFY1, NDUFS1, ESYT2, DOCK1, FERMT1, BABAM1, PRPF40A, SF3B1, PSMC2, ACLY, AP1M2, CTPS2, INTS3,
EEF2, HELLS, RIMS1, ATP4A, TUBAL3, EXOC1, EPPK1, MARS1, ANAPC7, PPP2R1B, EEF1D, SNTB2, ARFGEF2, ARF1, COPA, GSK3B, OSBPL11, CHMP1B, CSNK1A1, GTF3C2, BZW2, EEF1G, MVB12A, UNC93B1, PLEKHF2,
RFC3, RPL3, ARAP3, NCOR2, CAPN2, RAB6A, EIF3B, POGZ, HAX1, DYNC1LI1, ANXA11, SNX9, TLN2, ARHGDIB, LSG1, MDN1, NCAPD2, RAB33B, LAMTOR3, RBM45, DNM1L, GAPDH, CD46, VPS11, PLEK2,
MYBBP1A, HNRNPA3, KLC4, RBM17, MCM2, RAB18, ANAPC1, XRCC6, RAD21, ACADS, TBC1D9B, ABCD1, ESYT1, KHSRP, VTI1A, TGFBRAP1, DYNC1I2, TELO2, CASK, ARHGEF7, STK39, CCDC50, BABAM2, ANLN, VPS4A,
TRUB1, APBB1IP, OSBPL3, ASAH1, DOCK8, HTATSF1, DDOST, UBE2M, CAP1, UNC45A, SNRNP70, RAB19, PLA2G4B, DDX1, SMARCE1, UBC, EEFSEC, EIF2S2, CPSF6, CNN2, CDK12, GBA1, HNRNPA0, KHDRBS1, ATM,
ABCF1, NAPG, TCERG1, ARHGAP35, HOOK1, NUCLEOLIN, SLC25A12, CLCN7, KIF1A, ANXA9, CSDE1, SLC27A4, TBC1D10B, PRAF2, PCNA, RAB1B, RPL31, ERBIN, HSPA12A, METTL13, ADRM1, EXOSC6, TXLNA, SETD3, GATAD2B,
SKP1, PDS5A, XRCC4, VPS18, PLAA, AP2M1, TRAPPC3, SH3GLB1, TOM1, ATP6V1D, BLM, INTS1, RRAS, PRR4, PKP3, RABL3, SCCPDH, SEPTIN8, RAB20, KIF2A, TIMM50, CUL4B, RBM14, PCTP, EPB41L5,
DDB1, SHOC2, SNRPB2, BET1, RAB21, STARD7, NR2F6, HSPB1, IDH1, PKN2, NUP37, OPLAH, VPS25, IKBKG, MAPK7, AIDA, URGCP, TTI1, NAAA, HSPA8, SAR1A, CLP1, IRF9, TARDBP, DDX39A,
PRKCD, ANXA6, PSMD7, GARS1, BLOC1S6, RBM39, ATP2B3, PRPF19, MYL6, ARF5, CDKN2AIP, PSMC1, UCHL5, ERLIN1, DCTN1, EIF5B, GDI2, SEPTIN11, DDX39B, ANP32B, DYNC1H1, ATXN10, CCT7, ARHGEF26, PHLDA2,
KTI12, PURA, RPS3, TAP1, STXBP3, KIF2C, SDF4, FGD3, DARS1, ILF2, UBE2O, GALC, ATP6V1C1, WDR77, ROCK2, GNA12, SNX3, VPS29, EIF2B1, POLB, NKIRAS2, PDIA6, STARD10, COMMD3, HLA-C,
CAT, PPP4R3A, PRKAR2A, OXSR1, ATP2A2, CD9, NIPBL, CHMP6, GRK2, SCYL1, XPO6, ULK3, AFG2B, PCYOX1, ALDH18A1, NOLC1, POLR1C, ONECUT1, WLS, GOLPH3L, PSMC3, SNRNP40, AP1G1, RAB10, ATP2B1,
MYH9, BLOC1S1, RDX, PDCD10, AP3M1, ARHGEF1, RAB43, TBC1D1, RPL4, SEC31B, AQR, NUP93, SUN2, CDK3, ANXA1, PICK1, RALA, RAB13, ITGB2, VPS37B, SLC16A3, NELFB, LRRC40, TJP1, BCCIP,
FUS, EIF4A2, MAP1S, LEMD3, RAB11A, FKBP8, ACTN3, MSN, PPP1CC, FUBP1, CLGN, ATP6V1A, CDK4, MBD3, CCNT1, LCP1, CEBPZ, ORC2, SCYL2, SPC25, ZMPSTE24, SHB, MAPK13, NF2, DHX15,
TBL1XR1, ACSF2, PSMD13, PLRG1, VPS33A, DHX33, MYO7B, PLA2G4A, TUBA3E, LPCAT2, RABAC1, SYNE2, RPS27L, CSK, DRG1, SH2D3A, PIK3C2B, NCKAP1L, PHB1, PPL, PITPNA, COPS3, BAZ1B, PABPC4, UBXN1,
KMT2D, CLASP1, EZR, PBRM1, HTT, RRM1, DDX19A, VAPB, PHGDH, RPS6KB2, LIN7C, CCNB2, SRSF6, CNOT3, STX3, ALDH2, ATP1A2, HIP1R, NOMO1, ORC3, DUSP3, PSMC4, SNX4, MYO1E, ARAP1,
OGDHL, UBL4A, GAA, EXOC6, IPO8, ZNF148, EFTUD2, PLEKHG3, XPO7, MYO6, SFT2D2, HLTF, YKT6, ATP6V1C2, ARAF, MAPK14, PITPNB, PPP1R9B, STAT5B, LARS1, CPSF1, PPP1CB, DGKQ, CARS1, PPP2R1A,
ACOT11, HSF2, SRP72, TBC1D15, TMPO, ZNF638, EIF2B5, CHP1, GOPC, BUB3, ROCK1, RIC8A, XRCC1, IST1, HNRNPH1, GNAI2, USP9X, CAB39, PRMT5, KRT14, ETF1, CDK9, ATP2B4, TBC1D4, GNAS,
CDC5L, INTS12, FANCI, WIZ, CFL1, ENAH, ZNF300, CACYBP, APPL2, PHB2, FLII, WASHC5, PRKAB1, SNRNP200, HDAC2, RALY, SCP2, KIF11, RAB8A, U2AF2, NFIC, TAGLN2, DDX23, PRKACB, PNN,
VPS16, TUBB3, SMARCAD1, NAGLU, PPP2R2A, ELMO3, VPS4B, SMC3, ALB, COPB1, SMARCB1, RAB5C, SRRM1, EIF2D, NONO, EIF2B4, RAP1A, MOGS, ZFPL1, PACSIN2, MCM6, GNAO1, RAB25, SLC25A5, SF3B4,
STAM, GMPS, LPCAT1, DNAJA2, SCFD1, STAT5A, AP1S1, RFC4, PLEKHA7, RAE1, RCC2, SQOR, DOP1B, SF3B3, ERLIN2, RINT1, SMARCD1, HNRNPU, VPS35, ADK, ATP1A3, CENPF, COPG1, NRDC, RPL13,
FIP1L1, CAND1, PSMD2, TUBB4A, SQSTM1, MTOR, ELMO2, RUFY1, GRK3, PTBP1, SNX8, KTN1, PMM1, HSP90AB2P, UBA1, ATAD1, NPM1, HBS1L, UBQLN2, PARVB, PITPNM1, GPD2, PDLIM7, ACTR2, JAK1,
NELFCD, ENO1, DPF2, VAMP8, APEX1, PDCD6, SF3A1, L3MBTL3, PSMD12, RPL8, SNX7, SFMBT1, PABPC1, PPID, PTP4A1, PTP4A3, RAD18, PRPF8, EIF4G2, SNAP23, YTHDC2, TNFAIP8, CCT2, PLEKHA1, STARD5,
CCT6A, RAB3GAP2, MAGED2, HNRNPR, RAB35, GRTP1, SEC22B, STOML2, TNXB, MSH2, VPS36, NEK9, DNMT3B, SNF8, TAP2, PDHA1, ITGB1, SLC30A9, MOSPD2, SUGT1, WASH2P, ANXA2, NUP205, ARHGAP18, WDR5,
LMAN2, PUM2, RHEB, CARD9, DDX21, LGR5, SETX, COPZ1, ANXA3, DTNBP1, PTPN1, MAP2K3, RAB3GAP1, RING1, RAPGEF4, RB1, UCHL3, INTS6, HIRA, SLC2A1, MAPRE1, IK, TPM3, PTK2B, HNRNPA1,
MYO1B, CNOT1, SEC61G, GLYR1, EXOC2, KIF4A, FRMPD3, UBA5, ACOT8, SLC25A4, CHD3, UBE2N, RPL7A, EGFR, VIM, RAB5B, GPRC5A, PRKDC, RAB7A, SNX1, APEH, VPS28, RSU1, POLR2A, STX7,
CYRIB, SYK, CASKIN1, DGKK, NIBAN2, FLNC, BAZ1A, RBMX, AP3D1, SLC25A10, THRAP3, IMPDH2, DDX5, WNK1, CPSF2, PFKP, NSMCE3, IPO5, RBM10, RHOG, EIF3F, GNAQ, BTAF1, RAB23, SUPV3L1,
TAF9, DYNLRB1, EIF2S3, RBBP5, EXOSC10, VPS52, COMMD5, ERGIC3, DIAPH1, TKFC, SNX12, TP53BP2, AARS1, EIF3I, GNAL, IMMT, GRB2, MORF4L2, KIF5A, EIF2B2, PPM1B, CYFIP2, NF1, AP2A1, VSNL1,
KPNB1, FYTTD1, COPB2, USP48, ACIN1, CSNK2A2, CCT5, EIF3E, EEF1A1, TRRAP, HNRNPC, NEU1, MAPK3, UPF2, PDHB, RFC5, AGK, TECR, ZWINT, IKBIP, PDZD8, CHMP2A, RAB14, HAT1, SEC63,
HIP1, DHCR7, GALK1, GFPT1, TCF7L2, NAPA, ECSIT, PAICS, ATP6V1H, UBA52, SEC61B, TRIM23, FHOD1, AP3B1, CPT1A, PPP5C, SNX13, PSMD1, RSF1, COPG2, CDK5, PRMT1, DDX17, CYRIA, HSP90AB4P,
TUBA4A, CSNK2B, CCT8, CENPV, OTULINL, ATG5, BUB1, CPNE3, KLC2, GTPBP1, PSMC5, CSNK2A1, ACTB, CNPY3, GNB1, EIF4G1, ARID1A, AXIN1, SH3GL3, CAPZA1, ATP6V0D1, WDFY3, SET, VPS51, RAP2B,
TM9SF1, FLNA, TUFM, AP2A2, EXOC8, RABEP1, SMARCA2, PPM1A, PSMD3, RPS25, NSUN5, VASP, SERPINB8, MOB1B, GTF3C4, SACM1L, PRPF6, ZBED4, ARL8B, PFKL, TTC19, SRP19, PCLO, CPLX1, PABPC3,
PPP1R7, FDFT1, SNUPN, NPLOC4, EIF4A1, HARS1, MYO15B, STX12, KIF5C, BCAP29, SRPRA, HCFC1, BUB1B, ATG7, TRAP1, EIF4A3, C11ORF48, HAUS1, VDAC2, XPO5, NIBAN1, MRE11, RPS6KA5, SURF4, ARHGEF2,
PMF1, VAV2, CDC23, TAF12, KIFBP, PRKAG1, USP39, QARS, GIGYF2, TNPO1, FNBP1L, SNAP29, ERGIC1, CPSF7, DDX3X, SEPTIN10, DOCK5, ALAD, CADPS2, SRSF5, SEH1L, CAMK2D, NUP155, CALR, RABL6,
MAPK8, SH3GLB2, STAT6, ATP6V0C, FAF2, LASP1, SNX27, HSPD1, CCND1, RPS6KA3, HADHB, MYH14, EHD4, ZWILCH, RPS6KA4, CHMP5, ACTG2, TJP2, PSMD14, POLG, DEPDC7, PRKAA1, DMAP1, ZW10, AFG3L2,
WASHC2A, SCAMP4, MARK2, MYO1F, GADD45GIP1, KDM1A, RACGAP1, NCOR1, AURKA, MLH1, EIF3G, RAP1GDS1, PELP1, ELAVL1, RIN1, PTPN9, CKAP5, NCAPH, KRT1, STT3A, CDK1, SNW1, SNRPD3, ILK, UBA7,
XRN2, TUBB1, SMARCC1, MYC, TNK1, FASN, VIPAS39, SYNCRIP, HSP90AA4P, HSPA6, LMNA, CPSF3, VPS39, TOX4, MAP2K7, GTPBP4, PARP1, SFPQ, PFKM, SLC25A6, COG5, SEPTIN14, FLOT1, ABCF3, EPHB2,
PIK3R1, COPS5, RPL22, GATAD2A, IFRD1, ARHGAP17, RHOT2, CSTF3, MAPKAPK3, HDLBP, CAPZA2, GOLT1B, SEC23A, ADGRF5, SART1, RBBP4, VPS26A, DIDO1, PDCD6IP, CHEK1, LGMN, CDC42SE2, ARHGAP4, DSP, SPTAN1,
DNMBP, SNX15, CDC73, TMED10, HNF4A
